microRNA set: CUGCAUU
Species: Mus musculus
Database: miEAA, miRBase Seed family mature

microRNAs (1):
mmu-miR-20a-3p
